Organism: Mus musculus
Source: Mouse Genome Informatics, Mammalian Phenotype annotations of single-gene genotypes

Genes whose perturbation gives this phenotype (10):
- Edar (ectodysplasin-A receptor): Edar<dl>/Edar<dl> PMID:5361555
- Foxq1 (forkhead box Q1): Foxq1<sa-J>/Foxq1<sa-J>; Foxq1<sa>/Foxq1<sa>; Foxq1<sa-e1>/Foxq1<sa-e1> PMID:11309849; 1 more
- Gs (greasy): Gs/Gs
- Krt33a (keratin 33A): Krt33a<Plsh>/Krt33a<+>; Krt33a<Plsh-2Btlr>/Krt33a<+>
- lt (lustrous): lt/lt
- Scr (scruffy): Scr/Scr<+>; Scr/Scr
- Shar: Shar/Shar<+>
- Tbc1d20 (TBC1 domain family, member 20): Tbc1d20<bs>/Tbc1d20<bs> PMID:6863898
- Tmem79 (transmembrane protein 79): Tmem79<m1J>/Tmem79<m1J>
- Tyr (tyrosinase): Tyr<c-p>/Tyr<c-p>

Phenotype: shiny fur
fur with a glossy or glistening appearance
Identifier: MP:0000411
Parent terms: is a abnormal coat appearance
